Organism: Bos taurus
Source: Gene Ontology annotations
Aspect: biological process
Evidence codes: IBA biological aspect of ancestor; IEA electronic annotation

Genes annotated directly: involved in, IEA (5):
- VAMP4 (vesicle associated membrane protein 4)
- TLK1 (tousled like kinase 1)
- CLTRN (collectrin, amino acid transport regulator)
- SNCA (synuclein alpha)
- STXBP2 (syntaxin binding protein 2)

Genes annotated directly: involved in, IBA (4):
VAMP1 VAMP2 VAMP8 VAMP3

GO term: SNARE complex assembly
The aggregation, arrangement and bonding together of a set of components to form a SNARE complex, a protein complex involved in membrane fusion; a stable ternary complex consisting of a four-helix bundle, usually formed from one R-SNARE and three Q-SNAREs with an ionic layer sandwiched between hydrophobic layers.
Identifier: GO:0035493
Parent terms: is a protein-containing complex assembly; part of vesicle fusion
